GO term: triglyceride storage
Species: Drosophila melanogaster
Database: Gene Ontology annotations
Description: The process of binding or confining any triester of glycerol such that it is separated from other components of a biological system.
Identifier: GO:0030730
Synonyms: retention of triacylglycerol; retention of triglyceride; sequestering of triacylglycerol; sequestering of triglyceride; sequestration of triacylglycerol; sequestration of triglyceride
Parent terms: is a lipid storage
Aspect: biological process
Evidence codes: IMP mutant phenotype; ISS sequence or structural similarity

Genes annotated directly (5):
- Fitm (Fat storage inducing transmembrane protein): involved in, ISS PMID:18160536
- AMPKalpha (AMP-activated protein kinase alpha subunit): involved in, IMP PMID:20862213
- Lsd-2 (Lipid storage droplet-2): involved in, IMP PMID:14550535; IMP PMID:17136098
- sturkopf (sturkopf): involved in, IMP PMID:23525007
- SNF4Agamma (SNF4/AMP-activated protein kinase gamma subunit): involved in, IMP PMID:20862213
